Organism: Arabidopsis thaliana
Source: Gene Ontology annotations
Aspect: molecular function
Further genes annotated only to more specific terms: 1416
Evidence codes: IBA biological aspect of ancestor; IDA direct assay; IEA electronic annotation; IPI physical interaction

Genes annotated directly (27):
- GRP7 (cold, circadian rhythm, and rna binding 2): enables, IDA PMID:16207746
- UAP56b (DEAD/DEAH box RNA helicase family protein): enables, IDA PMID:23555998
- GRP2 (glycine rich protein 2): enables, IDA PMID:17123099; IDA PMID:17963727; IBA
- PIF7 (phytochrome-interacting factor7): enables, IDA PMID:18252845
- pde191 (Mitochondrial transcription termination factor family protein): enables, IDA PMID:26152711
- HY5 (Basic-leucine zipper (bZIP) transcription factor family protein): enables, IPI with ABI5 PMID:18332440
- KU70 (ATP-dependent DNA helicase 2 subunit Ku70-like protein): enables, IDA PMID:16396834
- ESC (Putative AT-hook DNA-binding family protein): enables, IDA PMID:17971039
- AT4G35540 (POLLEN-EXPRESSED TRANSCRIPTION FACTOR 2): enables, IDA PMID:23713077
- UAP56a (DEAD/DEAH box RNA helicase family protein): enables, IDA PMID:23555998
- MCM10 (minichromosome maintenance 10): enables, IEA
- EMF1 (embryonic flower 1 (EMF1)): enables, IDA PMID:18281509; IBA
- CSDP1 (cold shock domain protein 1): enables, IDA PMID:17169986; IBA
- HOS15 (WD-40 repeat family protein): enables, IDA PMID:32732349
- AT1G49590 (C2H2 and C2HC zinc fingers superfamily protein): enables, IDA PMID:23524848
- GR-RBP2 (glycine-rich RNA-binding protein 2): enables, IDA PMID:16207746; IEA
- EER5 (proteasome family protein): enables, IEA; IBA
- BIN4: enables, IDA PMID:18055605; IEA; IBA
- AT3G03460 (mediator of RNA polymerase II transcription subunit-like protein): enables, IDA PMID:32747760
- KU80 (Ku80 family protein): enables, IDA PMID:16396834
- ARF17 (auxin response factor 17): enables, IDA PMID:31345954
- RAD51 (RAS associated with diabetes protein 51): enables, IEA; IBA
- GRP4 (glycine-rich RNA-binding protein 4): enables, IDA PMID:16207746; IEA
- AT3G46210 (Ribosomal protein S5 domain 2-like superfamily protein): enables, IEA
- RAD52-1 (cobalt ion binding protein): enables, IDA PMID:22762281; IBA
- AT5G17510 (mediator of RNA polymerase II transcription subunit-like protein): enables, IDA PMID:32747760
- ATMND1 (Mnd1 family protein): enables, IEA

Genes annotated directly: enables, IBA (33):
AHP2, AT1G06760, AT1G55460, AT1G67310, AT2G20495, AT2G30620, AT3G16940, AT4G16150, AT5G47150, AT5G47160, AT5G51795, AT5G64220, CSP3, DMC1, EICBP.B, GRP2B, HMGA, HON4, RAD51B, RAD52-2, SDG20, SDG21, SR1, SUVH1, SUVH2,
SUVH3, SUVH4, SUVH5, SUVH6, SUVH7, SUVH9, TDP1, TTN7

Genes annotated directly: contributes to, IBA (8):
MSH7, AT5G54090, MSH2, AT1G65070, MSH1, MSH4, MSH6, MSH5

Complexes and other annotated entities (1):
- WHY3 complex: enables, IDA PMID:19669906

GO term: double-stranded DNA binding
Binding to double-stranded DNA.
Identifier: GO:0003690
Synonyms: dsDNA binding
Parent terms: is a DNA binding
Child terms with annotated genes: double-stranded telomeric DNA binding (11); double-stranded methylated DNA binding (9); mismatched DNA binding (13); supercoiled DNA binding (1); sequence-specific double-stranded DNA binding (1405)
